26S proteasome
Homo sapiens, Harmonizome dataset CORUM Protein Complexes

Link: http://mips.helmholtz-muenchen.de/genre/proj/corum/complexdetails.html?id=181
Set type: protein complex
Association: protein-protein complex associations from curated complexes
Measurement: association by literature curation

Genes (22):
- PSMA1 (proteasome 20S subunit alpha 1)
- PSMA2 (proteasome 20S subunit alpha 2)
- PSMA3 (proteasome 20S subunit alpha 3)
- PSMA4 (proteasome 20S subunit alpha 4)
- PSMA5 (proteasome 20S subunit alpha 5)
- PSMA6 (proteasome 20S subunit alpha 6)
- PSMA7 (proteasome 20S subunit alpha 7)
- PSMB1 (proteasome 20S subunit beta 1)
- PSMB2 (proteasome 20S subunit beta 2)
- PSMB3 (proteasome 20S subunit beta 3)
- PSMB4 (proteasome 20S subunit beta 4)
- PSMB5 (proteasome 20S subunit beta 5)
- PSMB6 (proteasome 20S subunit beta 6)
- PSMB7 (proteasome 20S subunit beta 7)
- PSMC1 (proteasome 26S subunit, ATPase 1)
- PSMC2 (proteasome 26S subunit, ATPase 2)
- PSMC3 (proteasome 26S subunit, ATPase 3)
- PSMC4 (proteasome 26S subunit, ATPase 4)
- PSMC5 (proteasome 26S subunit, ATPase 5)
- PSMC6 (proteasome 26S subunit, ATPase 6)
- PSMD13 (proteasome 26S subunit, non-ATPase 13)
- PSMD4 (proteasome 26S subunit ubiquitin receptor, non-ATPase 4)
